Set: nfkb activation by nontypeable hemophilus influenzae
Species: Homo sapiens
Database: Harmonizome dataset Biocarta Pathways
Link: http://cgap.nci.nih.gov/Pathways/BioCarta/h_nthiPathway
Set type: pathway
Association: protein-pathway associations from curated pathways
Measurement: association by literature curation

Genes (29):
- CHUK (component of inhibitor of nuclear factor kappa B kinase complex)
- CREBBP (CREB binding lysine acetyltransferase)
- CXCL8 (C-X-C motif chemokine ligand 8)
- DUSP1 (dual specificity phosphatase 1)
- EP300 (EP300 lysine acetyltransferase)
- IKBKB (inhibitor of nuclear factor kappa B kinase subunit beta)
- IKBKG (inhibitor of nuclear factor kappa B kinase regulatory subunit gamma)
- IL1B (interleukin 1 beta)
- MAP2K3 (mitogen-activated protein kinase kinase 3)
- MAP2K6 (mitogen-activated protein kinase kinase 6)
- MAP3K7 (mitogen-activated protein kinase kinase kinase 7)
- MAP4K4 (mitogen-activated protein kinase kinase kinase kinase 4)
- MAPK11 (mitogen-activated protein kinase 11)
- MAPK14 (mitogen-activated protein kinase 14)
- MUC2 (mucin 2, oligomeric mucus/gel-forming)
- MUC5AC (mucin 5AC, oligomeric mucus/gel-forming)
- MYD88 (MYD88 innate immune signal transduction adaptor)
- NFKBIA (NFKB inhibitor alpha)
- NR3C1 (nuclear receptor subfamily 3 group C member 1)
- RELA (RELA proto-oncogene, NF-kB subunit)
- SMAD3 (SMAD family member 3)
- SMAD4 (SMAD family member 4)
- TGFB1 (transforming growth factor beta 1)
- TGFB2 (transforming growth factor beta 2)
- TGFB3 (transforming growth factor beta 3)
- TGFBR1 (transforming growth factor beta receptor 1)
- TGFBR2 (transforming growth factor beta receptor 2)
- TLR2 (toll like receptor 2)
- TNF (tumor necrosis factor)
